Organism: Nakaseomyces glabratus CBS 138
Source: Gene Ontology annotations
Aspect: molecular function
Evidence codes: IEA electronic annotation

Genes annotated directly (1):
- GLT1: enables, IEA

GO term: glutamate synthase activity
Catalysis of the formation of L-glutamine and 2-oxoglutarate from L-glutamate, using NADH, NADPH or ferredoxin as hydrogen acceptors.
Identifier: GO:0015930
Parent terms: is a oxidoreductase activity, acting on the CH-NH2 group of donors
